Gene set: peptidyl-glutamic acid modification
Species: Homo sapiens
Database: Harmonizome dataset GO Biological Process Annotations
Description: The modification of peptidyl-glutamic acid. (Gene Ontology, GO_0018200)
Link: http://amigo.geneontology.org/amigo/term/GO:0018200
Set type: biological process
Association: gene-biological process associations from curated gene annotations
Measurement: association by literature curation

Genes (27):
AGBL1, AGBL2, AGBL4, AGBL5, AGTPBP1, CEP41, CFAP20, F10, F2, F7, F9, FURIN, GAS6, GGCX, NAA10, NAA11, PROC, PROS1, PROZ, TPGS1, TTLL1, TTLL4, TTLL5, TTLL6, TTLL7,
VKORC1, VKORC1L1
